Organism: Homo sapiens
Source: miEAA, miRPathDB GO Biological process mature

microRNAs (18):
hsa-miR-625-3p, hsa-miR-130a-3p, hsa-miR-495-3p, hsa-miR-199a-5p, hsa-miR-152-3p, hsa-miR-183-5p, hsa-miR-490-5p, hsa-miR-494-3p, hsa-miR-126-3p, hsa-miR-138-5p, hsa-miR-196b-5p, hsa-miR-27a-3p, hsa-miR-892b, hsa-miR-133b, hsa-miR-27a-5p, hsa-miR-422a, hsa-miR-96-5p, hsa-miR-143-3p

microRNA set: regulation of nitric-oxide synthase activity
